Organism: Homo sapiens
Source: Harmonizome dataset GO Biological Process Annotations 2023
Set type: biological process
Association: gene-biological process associations from curated gene annotations
Measurement: association by literature curation

Genes (7):
- PDZD7 (PDZ domain containing 7)
- ADGRV1 (adhesion G protein-coupled receptor V1)
- GRXCR1 (glutaredoxin and cysteine rich domain containing 1)
- MYO6 (myosin VI)
- WHRN (whirlin)
- USH1C (USH1 protein network component harmonin)
- USH2A (usherin)

Gene set: inner ear receptor cell differentiation
The process in which relatively unspecialized cells, acquire specialized structural and/or functional features of inner ear receptor cells. Inner ear receptor cells are mechanorecptors found in the inner ear responsible for transducing signals involved in balance and sensory perception of sound. (Gene Ontology, GO_0060113)
Link: http://amigo.geneontology.org/amigo/term/GO_0060113
